NR5A1-related sex development disorder
Homo sapiens, GenCC gene-disease validity submissions

Identifier: MONDO:1060211

Genes (1):
- NR5A1 (nuclear receptor subfamily 5 group A member 1): definitive (autosomal dominant, ClinGen) PMID:8187173 PMID:9774680
